Experiment (factor, PMID, method, cell type, species): HOXD13 18407260 CHIPCHIP INVIVOINDEVELOPINGLIMBS MOUSE
Species: Mus musculus (genes given as human orthologs)
Database: ChEA3, literature ChIP-seq library
Content: genes bound by the factor in one published ChIP-seq study

Putative targets (171):
ESD, OPA1, LHX9, CHD9, FBXL3, EDIL3, WDR1, TBC1D5, DMRT1, KLK2, EPHA7, TIAM1, TLL1, CHN2, NODAL, ANO2, TENT5C, ACVR1C, ZNF12, REM1, UPP1, EMX2, DIAPH3, UBE2F, MDGA2,
DACH1, HDDC3, CILK1, GPR160, DTNA, GPR180, ITGB8, BTG2, SOX14, STAB2, CCNO, MXRA5, NTN4, ORC4, SORBS2, PCDHGB1, FBXO9, ABI2, LUZP4, H4C6, NELL2, PGAM1, ZNF516, TBX15, MGST3,
WDR4, USP13, MEA1, SIX3, HSD17B4, TES, HPSE2, CDC42EP3, FBN1, FOXN1, NLGN1, H4C14, PIAS2, EMX1, ADA, DICER1, TAF11, SMPDL3A, ERAS, BAZ1B, PRSS12, PCNA, EI24, INTS6, PAX6,
ACLY, RAB33A, MAML1, COL11A1, TBP, THOC1, NAALADL2, NR5A2, COL4A1, FRMD4A, COL18A1, ABHD2, RAB37, USP48, BMP4, MDN1, TRIM7, ICE2, DLC1, GPS2, HOXA7, COX5A, SSPN, WDTC1, BMP2,
CCAR1, DPP8, NEIL2, RAB3C, LOX, LEMD3, CDH12, STK38L, RP9, MPZL1, CCNG1, ANAPC4, SLF1, EVC2, DCP1B, RGS2, BARX1, NAP1L1, TTK, CSMD3, CENPU, GINS1, EDEM1, EVC, AFF1,
IL4R, EIF4G2, CFP, FERMT3, CENPF, PCM1, ESX1, PITX3, XAB2, NOL4, SPHK1, ABTB3, SENP1, JARID2, THG1L, ZNF160, CENPI, DSCR10, TRIM8, TRAPPC10, NBPF10, RNF40, RAF1, ANK1, CTNNBL1,
SORCS2, SCGN, AGAP1, GABRB3, RHBDL2, POT1, UBE2L3, IGF1R, NPTN, IL20RA, ARID2, SUFU, LGMN, FOXC1, GKN1, RPL30, SMYD5, NRSN1, GNG2, HES7, FOXL2
